Transcription factor: FOS (Fos proto-oncogene, AP-1 transcription factor subunit)
Organism: Homo sapiens
Source: TFLink, small- and large-scale evidence (part 2 of 5)

Targets, continued:
CTIF, CTNNA1, CTNNA2, CTNNA3, CTNNAL1, CTNNB1, CTNNBIP1, CTNNBL1, CTNND1, CTNND2, CTNS, CTPS1, CTR9, CTRB1, CTSA, CTSB, CTSC, CTSD, CTSE, CTSF, CTSG, CTSH, CTSL, CTSS, CTSV,
CTSZ, CTTN, CTTNBP2, CTTNBP2NL, CTU1, CTU2, CTXN2, CUBN, CUEDC1, CUEDC2, CUL1, CUL2, CUL3, CUL4A, CUL4B, CUL5, CUL7, CUL9, CUTA, CUX1, CUX2, CUZD1, CWC15, CWC22, CWC25,
CWC27, CWF19L1, CWF19L2, CWH43, CX3CL1, CXADR, CXCL1, CXCL10, CXCL11, CXCL12, CXCL13, CXCL14, CXCL16, CXCL17, CXCL2, CXCL6, CXCL8, CXCR1, CXCR2, CXCR3, CXCR4, CXCR5, CXCR6, CXorf49, CXorf58,
CXorf65, CXXC1, CXXC5, CYB561, CYB561A3, CYB561D1, CYB561D2, CYB5A, CYB5B, CYB5D1, CYB5D2, CYB5R1, CYB5R2, CYB5R3, CYB5R4, CYB5R5, CYBA, CYBC1, CYBRD1, CYC1, CYCS, CYFIP1, CYFIP2, CYGB, CYLC2,
CYLD, CYP11A1, CYP11B2, CYP19A1, CYP1A2, CYP1B1, CYP20A1, CYP24A1, CYP26A1, CYP26B1, CYP27A1, CYP27B1, CYP2A13, CYP2A6, CYP2A7, CYP2B6, CYP2D6, CYP2E1, CYP2R1, CYP2S1, CYP2U1, CYP2W1, CYP39A1, CYP3A4, CYP3A43,
CYP3A5, CYP3A7, CYP46A1, CYP4B1, CYP4F11, CYP4F12, CYP4F2, CYP4F22, CYP4F3, CYP4F8, CYP4V2, CYP4X1, CYP51A1, CYREN, CYRIA, CYRIB, CYS1, CYSLTR1, CYSLTR2, CYSRT1, CYSTM1, CYTH1, CYTH2, CYTH3, CYTH4,
CYTIP, D2HGDH, DAAM1, DAB1, DAB2, DAB2IP, DACH2, DACT1, DACT2, DACT3, DAD1, DAG1, DAGLA, DAGLB, DALRD3, DAO, DAOA, DAP, DAPK1, DAPK2, DAPK3, DAPP1, DARS1, DARS2, DAW1,
DAXX, DAZAP1, DAZAP2, DBF4, DBF4B, DBI, DBN1, DBNDD1, DBNDD2, DBNL, DBP, DBT, DBX2, DCAF1, DCAF10, DCAF11, DCAF12, DCAF12L2, DCAF13, DCAF15, DCAF16, DCAF17, DCAF4, DCAF4L2, DCAF5,
DCAF6, DCAF7, DCAF8, DCAKD, DCANP1, DCBLD1, DCBLD2, DCC, DCDC2, DCDC2B, DCHS1, DCHS2, DCK, DCLK1, DCLK2, DCLK3, DCLRE1A, DCLRE1B, DCLRE1C, DCN, DCP1A, DCP1B, DCP2, DCPH1, DCPS,
DCST2, DCSTAMP, DCT, DCTD, DCTN1, DCTN2, DCTN3, DCTN4, DCTN5, DCTN6, DCTPP1, DCUN1D1, DCUN1D2, DCUN1D3, DCUN1D4, DCUN1D5, DCXR, DDA1, DDAH1, DDAH2, DDB1, DDB2, DDC, DDHD1, DDHD2,
DDI2, DDIAS, DDIT3, DDIT4, DDN, DDOST, DDR1, DDR2, DDX1, DDX10, DDX11, DDX17, DDX18, DDX19A, DDX19B, DDX20, DDX21, DDX23, DDX24, DDX25, DDX27, DDX28, DDX31, DDX39A, DDX39B,
DDX3X, DDX3Y, DDX41, DDX42, DDX46, DDX47, DDX49, DDX5, DDX50, DDX51, DDX52, DDX53, DDX54, DDX55, DDX56, DDX59, DDX6, DDX60L, DEAF1, DECR1, DECR2, DEDD, DEDD2, DEF6, DEF8,
DEFB108B, DEFB113, DEFB115, DEFB119, DEFB124, DEFB129, DEFB133, DEFB135, DEFB136, DEGS1, DEGS2, DEK, DELE1, DELEC1, DENND10, DENND11, DENND1A, DENND1B, DENND1C, DENND2B, DENND2C, DENND2D, DENND3, DENND4A, DENND4B,
DENND4C, DENND5A, DENND5B, DENND6A, DENR, DEPDC1, DEPDC1B, DEPDC4, DEPDC5, DEPDC7, DEPP1, DEPTOR, DERA, DERL1, DERL2, DERL3, DERPC, DES, DESI1, DESI2, DET1, DEXI, DFFA, DFFB, DGAT1,
DGAT2, DGCR2, DGCR6, DGCR6L, DGCR8, DGKA, DGKB, DGKD, DGKE, DGKG, DGKH, DGKI, DGKQ, DGKZ, DGLUCY, DGUOK, DHCR24, DHCR7, DHDDS, DHFR, DHFR2, DHH, DHODH, DHPS, DHRS1,
DHRS12, DHRS13, DHRS2, DHRS3, DHRS7, DHRS7B, DHRS7C, DHRS9, DHRSX, DHTKD1, DHX15, DHX16, DHX29, DHX30, DHX32, DHX33, DHX34, DHX35, DHX36, DHX37, DHX38, DHX40, DHX57, DHX58, DHX8,
DHX9, DIABLO, DIAPH1, DIAPH2, DIAPH3, DICER1, DIDO1, DIMT1, DIO1, DIO2, DIO3, DIP2A, DIP2B, DIP2C, DIPK1A, DIPK1B, DIPK2A, DIPK2B, DIRAS1, DIRAS2, DIRC1, DIS3, DIS3L, DIS3L2, DISC1,
DISP1, DISP2, DISP3, DIXDC1, DKC1, DKFZp434P228, DKK2, DKK3, DKK4, DKKL1, DLAT, DLC1, DLD, DLEC1, DLEU1, DLG1, DLG2, DLG3, DLG4, DLG5, DLGAP1, DLGAP2, DLGAP4, DLGAP5, DLK1,
DLL1, DLST, DLX1, DLX2, DLX4, DLX6, DMAC2, DMAC2L, DMAP1, DMBX1, DMC1, DMD, DMGDH, DMKN, DMPK, DMRT2, DMTF1, DMTN, DMWD, DMXL1, DMXL2, DNA2, DNAAF1, DNAAF10, DNAAF11,
DNAAF19, DNAAF2, DNAAF3, DNAAF4, DNAAF5, DNAAF6, DNAAF8, DNAAF9, DNAH1, DNAH10, DNAH10OS, DNAH11, DNAH12, DNAH14, DNAH17, DNAH2, DNAH3, DNAH5, DNAH6, DNAH7, DNAH8, DNAI1, DNAI2, DNAI3, DNAI4,
DNAI7, DNAJA1, DNAJA2, DNAJA3, DNAJA4, DNAJB1, DNAJB11, DNAJB12, DNAJB13, DNAJB2, DNAJB4, DNAJB5, DNAJB6, DNAJB7, DNAJB8, DNAJB9, DNAJC1, DNAJC10, DNAJC11, DNAJC12, DNAJC13, DNAJC14, DNAJC16, DNAJC17, DNAJC18,
DNAJC19, DNAJC2, DNAJC24, DNAJC25, DNAJC25-GNG10, DNAJC27, DNAJC28, DNAJC3, DNAJC30, DNAJC4, DNAJC5, DNAJC5B, DNAJC5G, DNAJC6, DNAJC7, DNAJC8, DNAJC9, DNAL1, DNAL4, DNASE1, DNASE1L1, DNASE1L3, DNASE2, DNASE2B, DNER,
DNHD1, DNLZ, DNM1, DNM1L, DNM2, DNMBP, DNMT1, DNMT3A, DNMT3B, DNPEP, DNPH1, DNTT, DNTTIP1, DNTTIP2, DOC2A, DOC2B, DOCK10, DOCK11, DOCK2, DOCK3, DOCK4, DOCK5, DOCK6, DOCK7, DOCK8,
DOCK9, DOHH, DOK1, DOK2, DOK3, DOK4, DOK6, DOK7, DOLK, DOLPP1, DONSON, DOP1A, DOP1B, DORIP1, DOT1L, DPAGT1, DPCD, DPEP1, DPEP2, DPF1, DPF2, DPF3, DPH1, DPH2, DPH3,
DPH5, DPH6, DPH7, DPM1, DPM2, DPM3, DPP10, DPP3, DPP4, DPP6, DPP7, DPP8, DPP9, DPRX, DPY19L1, DPY19L2, DPY19L3, DPY19L4, DPY30, DPYD, DPYS, DPYSL2, DPYSL3, DPYSL5, DQX1,
DR1, DRAM1, DRAM2, DRAP1, DRAXIN, DRC1, DRC10, DRC11L, DRC12, DRC2, DRC3, DRC4, DRC5, DRC8, DRC9, DRD2, DRD3, DRG1, DRG2, DROSHA, DRP2, DSC2, DSC3, DSCAML1, DSCC1,
DSCR4, DSCR8, DSE, DSEL, DSG3, DSN1, DSP, DST, DSTN, DSTYK, DTD1, DTD2, DTHD1, DTL, DTNA, DTNB, DTNBP1, DTWD1, DTWD2, DTX1, DTX2, DTX4, DTYMK, DUOX1, DUOX2,
DUOXA1, DUOXA2, DUS1L, DUS2, DUS3L, DUS4L, DUSP1, DUSP10, DUSP11, DUSP12, DUSP13B, DUSP14, DUSP15, DUSP16, DUSP19, DUSP2, DUSP21, DUSP22, DUSP23, DUSP26, DUSP28, DUSP3, DUSP4, DUSP5, DUSP6,
DUSP7, DUSP8, DUT, DUXB, DVL1, DVL2, DVL3, DXO, DYDC1, DYDC2, DYM, DYNC1H1, DYNC1I1, DYNC1I2, DYNC1LI1, DYNC1LI2, DYNC2I1, DYNC2I2, DYNC2LI1, DYNLL1, DYNLL2, DYNLRB1, DYNLRB2, DYNLT1, DYNLT2,
DYNLT2B, DYNLT4, DYNLT5, DYRK1A, DYRK1B, DYRK2, DYRK3, DYRK4, DYSF, DZANK1, DZIP1, DZIP1L, DZIP3, E2F1, E2F2, E2F3, E2F4, E2F5, E2F6, E2F7, E2F8, E4F1, EAF1, EAF2, EAPP,
EARS2, EBAG9, EBF1, EBF2, EBF3, EBF4, EBI3, EBNA1BP2, EBP, EBPL, ECD, ECE1, ECE2, ECEL1, ECH1, ECHDC1, ECHDC2, ECHDC3, ECI1, ECI2, ECM1, ECM2, ECPAS, ECRG4, ECSCR,
ECSIT, ECT2, ECT2L, EDA, EDA2R, EDARADD, EDC3, EDC4, EDDM13, EDEM1, EDEM2, EDEM3, EDF1, EDN1, EDN2, EDNRA, EDRF1, EEA1, EED, EEF1A1, EEF1A2, EEF1AKMT1, EEF1AKMT3, EEF1AKMT4, EEF1AKMT4-ECE2,
EEF1B2, EEF1D, EEF1E1, EEF1E1-BLOC1S5, EEF1G, EEF2, EEF2K, EEF2KMT, EEFSEC, EEIG1, EEIG2, EEPD1, EFCAB11, EFCAB12, EFCAB13, EFCAB14, EFCAB5, EFCAB6, EFCAB7, EFCAB9, EFCC1, EFEMP1, EFEMP2, EFHB, EFHC1,
EFHD1, EFHD2, EFL1, EFNA1, EFNA3, EFNA4, EFNA5, EFNB1, EFNB2, EFNB3, EFR3A, EFR3B, EFTUD2, EGF, EGFL6, EGFL7, EGFL8, EGFLAM, EGFR, EGLN1, EGLN2, EGLN3, EGR1, EGR2, EGR3,
EGR4, EHBP1, EHBP1L1, EHD1, EHD2, EHD4, EHF, EHHADH, EHMT1, EHMT2, EI24, EID1, EID2B, EIF1, EIF1AD, EIF1AX, EIF1B, EIF2A, EIF2AK1, EIF2AK2, EIF2AK3, EIF2AK4, EIF2B1, EIF2B2, EIF2B3,
EIF2B4, EIF2B5, EIF2D, EIF2S1, EIF2S2, EIF2S3, EIF3A, EIF3B, EIF3D, EIF3E, EIF3F, EIF3G, EIF3H, EIF3I, EIF3J, EIF3K, EIF3L, EIF3M, EIF4A1, EIF4A2, EIF4A3, EIF4B, EIF4E, EIF4E1B, EIF4E2,
EIF4E3, EIF4EBP1, EIF4EBP2, EIF4EBP3, EIF4ENIF1, EIF4G1, EIF4G2, EIF4G3, EIF4H, EIF5, EIF5A, EIF5A2, EIF5B, EIF6, EIPR1, ELAC1, ELAC2, ELAPOR1, ELAPOR2, ELAVL1, ELAVL2, ELAVL3, ELF1, ELF2, ELF3,
ELF4, ELF5, ELFN1, ELFN2, ELK1, ELK3, ELK4, ELL, ELL2, ELL3, ELMO1, ELMO2, ELMO3, ELMOD2, ELMOD3, ELN, ELOA, ELOB, ELOC, ELOF1, ELOVL1, ELOVL2, ELOVL3, ELOVL4, ELOVL5,
ELOVL6, ELOVL7, ELP1, ELP2, ELP3, ELP4, ELP5, ELP6, ELSPBP1, EMB, EMC1, EMC10, EMC2, EMC3, EMC4, EMC6, EMC7, EMC8, EMC9, EMCN, EMD, EME1, EME2, EMG1, EMID1,
EMILIN2, EML1, EML2, EML3, EML4, EML5, EML6, EMP1, EMP2, EMP3, EMSY, EN1, EN2, ENAH, ENC1, ENDOD1, ENDOG, ENDOU, ENDOV, ENG, ENGASE, ENHO, ENKUR, ENO1, ENO2,
ENO3, ENOPH1, ENOSF1, ENOX1, ENOX2, ENPP2, ENPP3, ENPP4, ENPP5, ENPP6, ENPP7, ENSA, ENTHD1, ENTPD1, ENTPD2, ENTPD3, ENTPD4, ENTPD5, ENTPD6, ENTPD7, ENTPD8, ENTR1, ENTREP1, ENTREP2, ENY2,
EOGT, EOLA1, EOLA2, EOMES, EP300, EP400, EP400P1, EPAS1, EPB41, EPB41L1, EPB41L2, EPB41L3, EPB41L4A, EPB41L4B, EPB41L5, EPB42, EPC1, EPC2, EPCAM, EPDR1, EPG5, EPGN, EPHA1, EPHA10, EPHA2,
EPHA4, EPHA5, EPHB1, EPHB2, EPHB3, EPHB4, EPHB6, EPHX1, EPHX3, EPM2A, EPM2AIP1, EPN1, EPN2, EPN3, EPO, EPOP, EPOR, EPPK1, EPRS1, EPS15, EPS15L1, EPS8, EPS8L1, EPS8L2, EPS8L3,
EPSTI1, EPYC, EQTN, ERAL1, ERAP1, ERAP2, ERBB2, ERBB3, ERBIN, ERC1, ERC2, ERCC1, ERCC2, ERCC4, ERCC5, ERCC6, ERCC6L, ERCC6L2, ERCC8, EREG, ERF, ERFL, ERG, ERG28, ERGIC1,
ERGIC2, ERGIC3, ERH, ERI1, ERI2, ERI3, ERICH1, ERICH6, ERICH6B, ERLEC1, ERLIN1, ERLIN2, ERLN, ERMAP, ERMARD, ERMN, ERMP1, ERN1, ERN2, ERO1A, ERO1B, ERP27, ERP29, ERP44, ERRFI1,
ERV3-1, ERVFRD-1, ERVK3-1, ERVW-1, ESAM, ESCO1, ESCO2, ESD, ESF1, ESM1, ESPL1, ESPN, ESPNL, ESR1, ESR2, ESRP1, ESRP2, ESRRA, ESRRB, ESS2, ESYT1, ESYT2, ESYT3, ETAA1, ETF1,
ETFA, ETFB, ETFBKMT, ETFDH, ETFRF1, ETHE1, ETNK1, ETNK2, ETNPPL, ETS1, ETS2, ETV1, ETV3, ETV4, ETV5, ETV6, ETV7, EVA1A, EVA1B, EVA1C, EVC, EVI2A, EVI2B, EVI5, EVI5L,
EVL, EVPLL, EVX2, EWSR1, EXD1, EXD2, EXD3, EXO1, EXOC1, EXOC2, EXOC3L1, EXOC3L2, EXOC3L4, EXOC4, EXOC5, EXOC6, EXOC6B, EXOC7, EXOC8, EXOG, EXOSC1, EXOSC10, EXOSC2, EXOSC3, EXOSC4,
EXOSC5, EXOSC6, EXOSC7, EXOSC8, EXOSC9, EXPH5, EXT1, EXT2, EXTL1, EXTL2, EXTL3, EYA1, EYA2, EYA3, EYA4, EYS, EZH1, EZH2, EZR, F10, F11R, F12, F13A1, F2, F2R,
F2RL1, F2RL2, F2RL3, F3, F7, F8, FA2H, FAABTP, FAAH, FAAH2, FAAP100, FAAP20, FAAP24, FABP3, FABP4, FABP5, FABP6, FADD, FADS1, FADS2, FADS3, FADS6, FAF1, FAF2, FAH,
FAHD1, FAHD2A, FAIM2, FAM107A, FAM107B, FAM110A, FAM110C, FAM111A, FAM111B, FAM114A1, FAM114A2, FAM117A, FAM117B, FAM120A, FAM120AOS, FAM120B, FAM124A, FAM124B, FAM131A, FAM131B, FAM131C, FAM133B, FAM135A, FAM135B, FAM13A,
FAM13B, FAM149B1, FAM153A, FAM156A, FAM161A, FAM161B, FAM162A, FAM163A, FAM167A, FAM168A, FAM168B, FAM169BP, FAM170B, FAM171A1, FAM171A2, FAM171B, FAM174A, FAM174B, FAM174C, FAM177A1, FAM177B, FAM178B, FAM180A, FAM184A, FAM184B,
FAM185A, FAM186A, FAM187A, FAM187B, FAM193A, FAM193B, FAM194C, FAM204A, FAM20A, FAM20B, FAM20C, FAM216A, FAM216B, FAM217A, FAM217B, FAM219A, FAM219B, FAM220A, FAM221A, FAM221B, FAM222A, FAM222B, FAM227A, FAM227B, FAM228B,
FAM229B, FAM234A, FAM234B, FAM241A, FAM24B, FAM25A, FAM25C, FAM25G, FAM32A, FAM3B, FAM3C, FAM3D, FAM43A, FAM43B, FAM47E, FAM50A, FAM50B, FAM53A, FAM53B, FAM53C, FAM76A, FAM76B, FAM78B, FAM81A, FAM81B,
FAM86B1, FAM86C1P, FAM89A, FAM89B, FAM8A1, FAM91A1, FAM9A, FAM9B, FAM9C, FAN1, FANCA, FANCB, FANCC, FANCD2, FANCD2OS, FANCG, FANCI, FANCL, FANCM, FANK1, FAP, FAR1, FAR2, FARP1, FARP2,
FARS2, FARSA, FAS, FASLG, FASN, FASTK, FASTKD1, FASTKD2, FASTKD3, FASTKD4, FASTKD5, FAT1, FAT2, FAT4, FAU, FAXC, FAXDC2, FBF1, FBH1, FBL, FBLIM1, FBLN1, FBLN2, FBLN7, FBN1,
FBN2, FBN3, FBP2, FBRS, FBRSL1, FBXL12, FBXL13, FBXL14, FBXL16, FBXL17, FBXL18, FBXL19, FBXL2, FBXL20, FBXL22, FBXL3, FBXL4, FBXL5, FBXL8, FBXL9P, FBXO10, FBXO11, FBXO15, FBXO16, FBXO17,
FBXO2, FBXO21, FBXO22, FBXO24, FBXO25, FBXO27, FBXO28, FBXO3, FBXO30, FBXO31, FBXO32, FBXO33, FBXO34, FBXO36, FBXO38, FBXO39, FBXO4, FBXO41, FBXO42, FBXO43, FBXO44, FBXO45, FBXO46, FBXO47, FBXO48,
FBXO5, FBXO7, FBXO8, FBXO9, FBXW11, FBXW2, FBXW4, FBXW5, FBXW7, FBXW8, FBXW9, FCAR, FCER1A, FCER1G, FCER2, FCF1, FCGR1BP, FCGR2A, FCGR2B, FCGR3A, FCGR3B, FCGRT, FCHO1, FCHO2, FCHSD1,
FCHSD2, FCMR, FCN1, FCN3, FCRL1, FCRL6, FCRLA, FCRLB, FCSK, FDCSP, FDFT1, FDPS, FDX1, FDX2, FDXACB1, FDXR, FECH, FEM1A, FEM1B, FEN1, FER, FER1L6, FERMT1, FERMT2, FERMT3,
FERRY3, FES, FETUB, FEZ1, FEZ2, FFAR2, FFAR3, FGA, FGB, FGD2, FGD3, FGD4, FGD6, FGF1, FGF12, FGF13, FGF14, FGF17, FGF18, FGF2, FGF20, FGF21, FGF22, FGF23, FGF3,
FGF5, FGF7, FGF8, FGF9, FGFBP1, FGFBP3, FGFR1, FGFR1OP2, FGFR2, FGFR3, FGFR4, FGFRL1, FGG, FGGY, FGL1, FGR, FH, FHAD1, FHIP1A, FHIP1B, FHIP2A, FHIP2B, FHIT, FHL1, FHL2,
FHL3, FHOD1, FIBCD1, FIBIN, FIBP, FICD, FIG4, FIGLA, FIGN, FIGNL1, FILIP1, FILIP1L, FIMP1, FIP1L1, FIRRM, FIS1, FITM1, FITM2, FIZ1, FJX1, FKBP10, FKBP14, FKBP15, FKBP1A, FKBP1B,
FKBP2, FKBP3, FKBP4, FKBP5, FKBP6, FKBP7, FKBP8, FKBP9, FKBPL, FKSG49, FKTN, FLACC1, FLAD1, FLCN, FLG, FLI1, FLII, FLNA, FLNB, FLNC, FLOT1, FLOT2, FLRT2, FLRT3, FLT1,
FLT3LG, FLT4, FLVCR1, FLVCR2, FLYWCH1, FLYWCH2, FMC1, FMN1, FMN2, FMNL1, FMNL2, FMNL3, FMO1, FMO4, FMO5, FMOD, FMR1, FN1, FN3K, FN3KRP, FNBP1, FNBP4, FNDC11, FNDC3A, FNDC3B,
FNDC4, FNDC5, FNDC7, FNIP1, FNIP2, FNTA, FNTB, FOCAD, FOLR1, FOLR3, FOS, FOSB, FOSL1, FOSL2, FOXA1, FOXA2, FOXA3, FOXB1, FOXC1, FOXC2, FOXD1, FOXD3, FOXD4, FOXE1, FOXF1,
FOXG1, FOXI1, FOXJ1, FOXJ3, FOXK1, FOXK2, FOXL1, FOXL2, FOXL2NB, FOXM1, FOXN2, FOXN3, FOXO1, FOXO3, FOXO6, FOXP1, FOXP2, FOXP4, FOXQ1, FOXRED1, FOXRED2, FOXS1, FPGS, FPGT, FPR1,
FPR2, FPR3, FRA10AC1, FRAS1, FRAT1, FRAT2, FRG1, FRK, FRMD3, FRMD4A, FRMD4B, FRMD5, FRMD6, FRMD7, FRMD8, FRMPD1, FRMPD2, FRMPD3, FRRS1, FRRS1L, FRS2, FRS3, FRY, FRYL, FSAF1,
FSCB, FSCN1, FSD1, FSD1L, FSIP1, FSIP2, FST, FSTL1, FSTL3, FSTL4, FSTL5, FTCD, FTH1, FTL, FTO, FTSJ1, FTSJ3, FUBP1, FUBP3, FUCA1, FUCA2, FUNDC1, FUNDC2, FUOM, FURIN,
FUS, FUT1, FUT2, FUT3, FUT6, FUT7, FUT8, FUZ, FXR2, FXYD1, FXYD2, FXYD3, FXYD4, FXYD5, FXYD6, FYB1, FYB2, FYCO1, FYN, FYRD1, FYTTD1, FZD1, FZD10, FZD2, FZD3,
FZD4, FZD5, FZD7, FZD8, FZD9, FZR1, G0S2, G2E3, G3BP1, G3BP2, G6PC1, G6PC2, G6PC3, G6PD, GAA, GAB1, GAB2, GAB3, GABARAP, GABARAPL1, GABARAPL2, GABBR2, GABPA, GABPB1, GABPB2,
GABRA2, GABRA3, GABRB3, GABRE, GABRG3, GABRR1, GABRR2, GAD1, GADD45A, GADD45B, GADD45G, GADD45GIP1, GADL1, GAK, GAL, GAL3ST1, GAL3ST2, GAL3ST3, GAL3ST4, GALC, GALE, GALK2, GALM, GALNS, GALNT10,
GALNT11, GALNT12, GALNT15, GALNT17, GALNT18, GALNT2, GALNT3, GALNT4, GALNT5, GALNT6, GALNT7, GALNT8, GALNT9, GALNTL5, GALNTL6, GALP, GALR1, GALT, GAMT, GAN, GANAB, GANC, GAP43, GAPDH, GAPDHS,
GAPVD1, GAR1, GAREM1, GARIN1B, GARIN2, GARIN4, GARIN5A, GARIN5B, GARNL3, GARRE1, GARS1, GART, GAS1, GAS2, GAS2L1, GAS2L3, GAS6, GAS7, GASK1B, GAST, GATA2, GATA3, GATA6, GATAD1, GATAD2A,
GATAD2B, GATB, GATC, GATD1, GATM, GBA1, GBA2, GBE1, GBF1, GBGT1, GBP1, GBP2, GBP3, GBP5, GBP6, GBX1, GBX2, GCA, GCAT, GCC1, GCC2, GCDH, GCGR, GCH1, GCHFR,
GCK, GCKR, GCLC, GCLM, GCN1, GCNT1, GCNT2, GCNT3, GCNT4, GCNT7, GCSAM, GCSH, GDA, GDAP2, GDE1, GDF15, GDF5, GDF6, GDF9, GDI2, GDNF, GDPD1, GDPD3, GDPD4, GDPD5,
GDPGP1, GEM, GEMIN2, GEMIN4, GEMIN5, GEMIN6, GEMIN7, GEMIN8, GEN1, GET1, GET3, GET4, GFAP, GFER, GFI1, GFI1B, GFM1, GFM2, GFOD1, GFOD2, GFPT1, GFPT2, GFRA2, GFUS, GFY,
GGA1, GGA2, GGA3, GGCT, GGCX, GGH, GGN, GGNBP2, GGPS1, GGT1, GGT5, GGT6, GGT7, GH2, GHDC, GHITM, GHR, GHRH, GHRHR, GHRL, GID4, GID8, GIGYF1, GIGYF2, GIMAP1,
GIMAP1-GIMAP5, GIMAP5, GIMAP6, GIMAP8, GIMD1, GIN1, GINM1, GINS1, GINS2, GINS3, GINS4, GIP, GIPC1, GIPC2, GIPC3, GIPR, GIT1, GIT2, GJA1, GJA3, GJA5, GJA8, GJA9, GJB2, GJB3,
GJB5, GJB7, GJC1, GK, GK5, GKAP1, GKN2, GLA, GLB1, GLB1L, GLB1L2, GLCCI1, GLCE, GLDC, GLDN, GLE1, GLG1, GLI1, GLI2, GLI3, GLI4, GLIPR1, GLIPR1L1, GLIPR1L2, GLIPR2,
GLIS1, GLIS2, GLIS3, GLMP, GLO1, GLOD4, GLP2R, GLRA1, GLRA3, GLRX, GLRX2, GLRX3, GLRX5, GLS, GLS2, GLT8D1, GLT8D2, GLTP, GLTPD2, GLUD1, GLUL, GLYAT, GLYATL1, GLYATL2, GLYCTK,
GLYR1, GM2A, GMCL1, GMDS, GMEB1, GMEB2, GMFB, GMFG, GMIP, GMNN, GMPPA, GMPPB, GMPR, GMPR2, GMPS, GNA11, GNA12, GNA13, GNA14, GNA15, GNAI1, GNAI2, GNAI3, GNAL, GNAO1,
GNAQ, GNAS, GNAT2, GNAZ, GNB1, GNB1L, GNB2, GNB4, GNB5, GNE, GNG11, GNG12, GNG2, GNG3, GNG4, GNG5, GNG7, GNGT2, GNL1, GNL2, GNL3, GNL3L, GNLY, GNMT, GNPAT,
GNPDA1, GNPDA2, GNPNAT1, GNPTAB, GNPTG, GNS, GOLGA1, GOLGA2, GOLGA3, GOLGA4, GOLGA5, GOLGA6A, GOLGA6C, GOLGA6L2, GOLGA6L7, GOLGA7, GOLGA7B, GOLGA8A, GOLGB1, GOLIM4, GOLM1, GOLM2, GOLPH3, GOLPH3L, GOLT1A,
GOLT1B, GON4L, GON7, GOPC, GORAB, GORASP2, GOSR1, GOSR2, GOT1, GOT2, GP1BB, GP2, GP6, GPAA1, GPALPP1, GPAM, GPANK1, GPAT3, GPAT4, GPATCH1, GPATCH11, GPATCH2, GPATCH2L, GPATCH3, GPATCH4,
GPATCH8, GPBAR1, GPBP1, GPBP1L1, GPC1, GPC2, GPC4, GPC6, GPCPD1, GPD1, GPD1L, GPD2, GPER1, GPHA2, GPHN, GPHRA, GPHRB, GPI, GPKOW, GPLD1, GPN1, GPN2, GPN3, GPNMB, GPR107,
GPR108, GPR132, GPR137, GPR137B, GPR137C, GPR139, GPR143, GPR146, GPR150, GPR155, GPR156, GPR157, GPR158, GPR160, GPR161, GPR162, GPR17, GPR171, GPR176, GPR180, GPR183, GPR19, GPR20, GPR21, GPR26,
GPR3, GPR32, GPR35, GPR37, GPR37L1, GPR39, GPR42, GPR45, GPR55, GPR62, GPR63, GPR65, GPR68, GPR78, GPR82, GPR84, GPR85, GPR87, GPRASP3, GPRC5A, GPRC5B, GPRC5C, GPRC6A, GPRIN1, GPRIN2,
GPRIN3, GPS2, GPSM1, GPSM2, GPSM3, GPT, GPT2, GPX1, GPX3, GPX4, GPX5, GPX6, GPX7, GPX8, GRAMD1A, GRAMD1B, GRAMD1C, GRAMD2A, GRAMD2B, GRAMD4, GRAP2, GRB10, GRB2, GRB7, GREB1,
GREB1L, GREM1, GRHL1, GRHL2, GRHL3, GRHPR, GRIA1, GRIA3, GRIA4, GRID1, GRID2, GRIK1, GRIK3, GRIK4, GRIK5, GRIN1, GRIN2A, GRIN2C, GRIN2D, GRIN3A, GRINA, GRIP1, GRIP2, GRIPAP1, GRK2,
GRK3, GRK4, GRK5, GRK6, GRK7, GRM2, GRM4, GRM7, GRM8, GRN, GRPEL1, GRPEL2, GRPR, GRSF1, GRWD1, GRXCR2, GSAP, GSDMB, GSDMC, GSDMD, GSDME, GSE1, GSG1L, GSK3A, GSK3B,
GSKIP, GSN, GSPT1, GSR, GSS, GSTA3, GSTA4, GSTCD, GSTK1, GSTM2, GSTM4, GSTM5, GSTO1, GSTO2, GSTP1, GSTZ1, GTF2A1, GTF2A2, GTF2B, GTF2E1, GTF2E2, GTF2F1, GTF2F2, GTF2H1, GTF2H3,
GTF2H4, GTF2H5, GTF2I, GTF2IRD1, GTF2IRD2, GTF2IRD2B, GTF3A, GTF3C1, GTF3C2, GTF3C3, GTF3C4, GTF3C5, GTF3C6, GTPBP1, GTPBP10, GTPBP2, GTPBP3, GTPBP4, GTPBP6, GTPBP8, GTSE1, GTSF1, GTSF1L, GUCA1A, GUCA1B,
GUCA2A, GUCA2B, GUCD1, GUCY1B1, GUCY2C, GUCY2D, GUCY2F, GUF1, GUK1, GULP1, GUSB, GVQW3, GXYLT1, GXYLT2, GYG1, GYPB, GYPC, GYS1, GYS2, GZF1, GZMA, GZMB, GZMK, GZMM, H1-0,
H1-1, H1-10, H1-2, H1-3, H1-4, H1-5, H2AC1, H2AC11, H2AC12, H2AC14, H2AC18, H2AC20, H2AC21, H2AC25, H2AC4, H2AC6, H2AC7, H2AJ, H2AX, H2AZ1, H2AZ2, H2BC1, H2BC11, H2BC12, H2BC13,
H2BC14, H2BC15, H2BC17, H2BC18, H2BC21, H2BC26, H2BC3, H2BC4, H2BC5, H2BC9, H3-3A, H3-4, H3-5, H3C1, H3C15, H4C1, H6PD, HAAO, HABP2, HABP4, HACD1, HACD2, HACD3, HACE1, HACL1,
HACL2, HADH, HADHA, HADHB, HAGH, HAGHL, HAL, HAMP, HAND2, HAO2, HAPLN1, HAPLN4, HAPSTR1, HARBI1, HARS1, HARS2, HAS1, HAS2, HAS3, HASPIN, HAT1, HAUS2, HAUS3, HAUS4, HAUS5,
HAUS6, HAUS7, HAUS8, HAVCR1, HAVCR2, HAX1, HBD, HBE1, HBEGF, HBG1, HBG2, HBP1, HBQ1, HBS1L, HCAR1, HCAR2, HCAR3, HCFC1, HCFC1R1, HCFC2, HCLS1, HCN1, HCN3, HCRT, HDAC1,
HDAC10, HDAC11, HDAC2, HDAC3, HDAC4, HDAC5, HDAC6, HDAC7, HDAC8, HDAC9, HDC, HDDC2, HDGF, HDGFL2, HDGFL3, HDHD5, HDIP1, HDLBP, HDX, HEATR1, HEATR3, HEATR4, HEATR5A, HEATR5B, HEATR6,
HEBP1, HEBP2, HECA, HECTD1, HECTD2, HECTD3, HECTD4, HECW1, HECW2, HEG1, HELB, HELLS, HELQ, HELZ, HELZ2, HEMGN, HEMK1, HEMK2, HENMT1, HEPH, HEPHL1, HERC1, HERC3, HERC4, HERC5,
HERC6, HERPUD1, HERPUD2, HES1, HES2, HES4, HES6, HES7, HESX1, HEXA, HEXB, HEXIM1, HEXIM2, HEY1, HEY2, HEYL, HFM1, HGD, HGF, HGFAC, HGH1, HGS, HGSNAT, HHAT, HHEX,
HHIP, HHIPL1, HHLA2, HIBADH, HIBCH, HIC1, HID1, HIF1A, HIF1AN, HIF3A, HIGD1A, HIGD1B, HIGD2A, HIGD2B, HIKESHI, HILPDA, HINFP, HINT2, HINT3, HIP1, HIP1R, HIPK1, HIPK2, HIPK3, HIPK4,
HIRA, HIRIP3, HIVEP1, HIVEP2, HIVEP3, HJURP, HJV, HK1, HK2, HKDC1, HLA-A, HLA-B, HLA-C, HLA-DMA, HLA-DMB, HLA-DOB, HLA-DPA1, HLA-DPB1, HLA-DQA1, HLA-DRA, HLA-DRB1, HLA-DRB5, HLA-F, HLA-G, HLCS,
HLF, HLTF, HLX, HM13, HMBOX1, HMBS, HMCES, HMCN1, HMCN2, HMG20A, HMG20B, HMGA1, HMGA2, HMGB1, HMGB2, HMGB3, HMGB4, HMGCL, HMGCLL1, HMGCR, HMGCS1, HMGCS2, HMGN1, HMGN2, HMGN3,
HMGN4, HMGN5, HMGXB3, HMGXB4, HMMR, HMOX1, HMOX2, HMSD, HMX2, HMX3, HNF1A, HNF1B, HNF4A, HNF4G, HNMT, HNRNPA0, HNRNPA1, HNRNPA1L3, HNRNPA2B1, HNRNPA3, HNRNPAB, HNRNPC, HNRNPD, HNRNPDL, HNRNPF,
HNRNPH1, HNRNPH2, HNRNPH3, HNRNPK, HNRNPL, HNRNPLL, HNRNPM, HNRNPR, HNRNPU, HNRNPUL1, HNRNPUL2, HNRNPUL2-BSCL2, HOGA1, HOMER1, HOMER2, HOMER3, HOMEZ, HOOK1, HOOK2, HOOK3, HOPX, HORMAD1, HORMAD2, HOXA1, HOXA13,
HOXA4, HOXA5, HOXA6, HOXA7, HOXA9, HOXB2, HOXB3, HOXB4, HOXB6, HOXB7, HOXB9, HOXC10, HOXC11, HOXC13, HOXC4, HOXC5, HOXC6, HOXC9, HOXD1, HOXD11, HOXD12, HOXD8, HP, HP1BP3, HPCAL1,
HPCAL4, HPD, HPGD, HPN, HPS1, HPS3, HPS4, HPS5, HPS6, HPSE, HPSE2, HPX, HR, HRAS, HRC, HRCT1, HRH1, HRNR, HROB, HS1BP3, HS2ST1, HS3ST2, HS3ST3A1, HS3ST3B1, HS3ST4,
HS6ST1, HS6ST2, HSBP1, HSCB, HSD11B1, HSD11B1L, HSD11B2, HSD17B10, HSD17B11, HSD17B12, HSD17B14, HSD17B2, HSD17B3, HSD17B4, HSD17B6, HSD17B7, HSD17B8, HSD3B7, HSDL1, HSDL2, HSF1, HSF2, HSF2BP, HSF5, HSP90AA1,
HSP90AB1, HSP90B1, HSPA12A, HSPA12B, HSPA13, HSPA14, HSPA1A, HSPA1B, HSPA1L, HSPA2, HSPA4, HSPA4L, HSPA5, HSPA6, HSPA8, HSPA9, HSPB1, HSPB2, HSPB2-C11orf52, HSPB3, HSPB6, HSPB7, HSPB8, HSPB9, HSPBAP1,
HSPD1, HSPE1, HSPE1-MOB4, HSPG2, HSPH1, HTATIP2, HTD2, HTR1A, HTR1D, HTR1E, HTR3A, HTR3D, HTR3E, HTR4, HTR5A, HTR7, HTRA1, HTRA2, HTRA3, HTT, HUNK, HUS1, HUWE1, HVCN1, HYAL2,
HYAL3, HYAL4, HYCC1, HYCC2, HYDIN, HYI, HYKK, HYLS1, HYOU1, HYPK, IAH1, IAPP, IARS1, IARS2, IBA57, IBTK, ICA1, ICA1L, ICAM1, ICAM2, ICAM3, ICAM4, ICAM5, ICE1, ICE2,
ICOS, ID1, ID2, ID3, ID4, IDE, IDH1, IDH2, IDH3A, IDH3B, IDH3G, IDI1, IDO1, IDS, IDUA, IER2, IER3, IER3IP1, IER5, IER5L, IFFO1, IFFO2, IFI16, IFI27, IFI27L1,
IFI27L2, IFI30, IFI35, IFI44, IFI44L, IFI6, IFIT1, IFIT2, IFIT3, IFITM1, IFITM10, IFITM2, IFITM3, IFITM5, IFNA1, IFNA21, IFNAR1, IFNAR2, IFNE, IFNGR1, IFNGR2, IFNL1, IFNL2, IFNLR1, IFRD1,
IFRD2, IFT122, IFT140, IFT172, IFT20, IFT25, IFT27, IFT38, IFT46, IFT52, IFT56, IFT57, IFT70A, IFT70B, IFT74, IFT80, IFT81, IFT88, IFTAP, IGBP1, IGF1, IGF1R, IGF2BP1, IGF2BP2, IGF2BP3,
IGF2R, IGFBP1, IGFBP2, IGFBP3, IGFBP4, IGFBP6, IGFBP7, IGFL1, IGFL2, IGFL3, IGFL4, IGFLR1, IGFN1, IGHE, IGHM, IGHMBP2, IGHV3-21, IGHV3-48, IGHV4-30-2, IGHV7-81, IGIP, IGLC7, IGLJ2, IGLJ3, IGLJ4,
IGLJ5, IGLJ6, IGLL1, IGLL5, IGLV1-36, IGLV1-40, IGLV1-47, IGLV10-54, IGLV11-55, IGLV3-19, IGLV3-21, IGLV3-22, IGLV3-25, IGLV3-32, IGLV4-3, IGLV4-60, IGLV4-69, IGLV5-37, IGLV5-52, IGLV6-57, IGLV8-61, IGLV9-49, IGSF11, IGSF21, IGSF23,
IGSF3, IGSF6, IGSF8, IGSF9, IGSF9B, IHO1, IK, IKBIP, IKBKB, IKBKE, IKBKG, IKZF1, IKZF2, IKZF3, IKZF4, IKZF5, IL10, IL10RA, IL10RB, IL11, IL11RA, IL12A, IL12B, IL12RB1, IL13RA1,
IL13RA2, IL15, IL15RA, IL16, IL17B, IL17C, IL17D, IL17RB, IL17RC, IL17RD, IL17RE, IL18, IL18R1, IL19, IL1A, IL1B, IL1R1, IL1R2, IL1RAP, IL1RAPL2, IL1RN, IL2, IL20, IL20RB, IL21,
IL21R, IL22, IL22RA1, IL23A, IL23R, IL24, IL27RA, IL2RA, IL2RB, IL3, IL31RA, IL32, IL33, IL33R, IL34, IL36A, IL36B, IL36G, IL36R, IL37, IL40, IL4I1, IL4R, IL5, IL5RA,
IL6, IL6R, IL6ST, IL7, IL7R, IL9R, ILDR1, ILDR2, ILF2, ILF3, ILK, ILKAP, ILRUN, IMMP1L, IMMP2L, IMMT, IMP3, IMP4, IMPA1, IMPA2, IMPACT, IMPDH1, IMPDH2, IMPG1, INA,
INAFM1, INAFM2, INAVA, INCENP, INF2, ING1, ING2, ING3, ING4, ING5, INHA, INHBA, INHBB, INHBE, INIP, INKA1, INKA2, INMT, INMT-MINDY4, INO80, INO80B, INO80B-WBP1, INO80C, INO80D, INO80E,
INPP1, INPP4A, INPP4B, INPP5A, INPP5B, INPP5D, INPP5F, INPP5K, INPPL1, INSC, INSIG1, INSIG2, INSL4, INSM2, INSR, INSYN1, INSYN2B, INTS1, INTS10, INTS11, INTS12, INTS13, INTS14, INTS15, INTS2,
INTS3, INTS4, INTS5, INTS6, INTS6L, INTS7, INTS8, INTS9, INTU, INVS, IP6K1, IP6K2, IPCEF1, IPMK, IPO11, IPO13, IPO4, IPO5, IPO7, IPO8, IPO9, IPPK, IQANK1, IQCB1, IQCC,
IQCE, IQCF1, IQCF3, IQCH, IQCJ, IQCK, IQCN, IQGAP1, IQGAP2, IQGAP3, IQSEC1, IQSEC2, IQSEC3, IRAG1, IRAG2, IRAK1, IRAK2, IRAK3, IRAK4, IRF1, IRF2, IRF2BP1, IRF2BP2, IRF2BPL, IRF3
